Set: GOBP_CENTROMERIC_SISTER_CHROMATID_COHESION
Species: Homo sapiens
Database: MSigDB 2026.2.Hs, GO biological process
Description: centromeric sister chromatid cohesion
Exact source: GO:0070601

Members (14):
BOD1, AXIN2, PPP2R1B, BUB1B, SGO2, PPP2R1A, MEIKIN, CTCF, SGO1, NAA50, CDK11B, BUB1, NAA10, CTNNB1
